Esr2 (estrogen receptor 2 (beta))
Mus musculus, ChIP-Atlas target genes

Method: ChIP-seq peaks within 1 kb of the transcription start site, averaged over public experiments; at most 1,000 genes are listed

Genes ranked by mean peak score (695):
Ccdc117, Mad2l1, Mdfic, Map2k7, Npr2, Dsc2, Map2k1, Gata4, Sspn, Adck5, Rpl15, Nkiras1, Ldb1, Gata6, Oasl1, Dus1l, Hagh, Fahd1, Oxa1l, Spata33, Chmp1a, Asmt, Axdnd1, Pik3cd, Mnt,
Tor1aip2, Tor1aip1, Lhcgr, Tef, Perp, Pparg, Ndufs1, Eef1b2, Large2, Klf10, Ankrd26, Sema7a, Kpna3, Inip, Triobp, Ube2r2, Aldh3b1, Capn5, Tmem25, Nup58, Ttpa, Htra1, Prickle4, Plekhg3, Frs3,
Skil, Acadm, Plekha7, Mapk9, Plod1, Vps26c, Amh, Atf3, Gpsm1, Dok7, Rsad1, Uba7, Atp10d, Myrip, Gpd2, Phactr2, Coro7, Sox12, Fkbp4, Spink4, Trp53i11, Srebf1, Ppp2r2d, Mapk1ip1, Rhot2,
Ccar1, Scd2, Ebag9, Gnai2, Eno1, Inmt, H4c11, Etfa, Slc16a1, Ano5, Micos10, Cyp2s1, Hsd17b11, Lin7b, Sox7, Coq10b, Ank1, Trpc3, Agl, Gng4, Kl, Abcb6, Zfp629, Kmt2a, Entpd1,
Frmd4b, Pitpnm3, Lzts1, Prm3, Prm2, Naa20, Nab2, Fosl2, Pcp4l1, Zfp143, Cdkn2aip, Isca1, Amotl2, Fitm1, Uqcc3, Nt5dc3, Nfkbia, Trim44, Higd1a, Raph1, Atf1, Mif4gd, Usp2, H3f3a, Samd5,
Ncoa1, Smco2, Ndufaf6, Shbg, Tacc1, Entpd4b, Entpd4, Mov10, Idnk, Hey2, Ppara, Zfp513, Tdp2, Acot13, Nynrin, Zbtb42, Dctd, Rab36, Usp24, Nr0b2, Zfp768, Dcp1a, Hemk2, Ikbkg, Cabin1,
Tcf24, Omd, Caskin1, Pcbp1, Fkbp11, Megf8, Tmem192, Plk2, Ppp5c, Got1, Vinac1, Ttl, Mpc1, Usp31, Nrip1, Ccn5, Bcl2l2, Arvcf, Wwc2, Arhgef17, Myo1e, Echdc3, Repin1, Atp8b2, Ypel2,
Tpst2, Trabd, Mgat5, Wdr77, Atp5pb, Hsd17b1, Spink13, Ercc6l2, Zcchc3, 6820408C15Rik, Hjurp, A730008H23Rik, Nadsyn1, Dhcr7, Tango2, Trio, Nxnl2, Zfp28, C1qtnf5, Rbm15, Sorbs3, Mast2, Zc3h10, Rpl41, Glt28d2,
Ece2, Ubc, Herpud1, Dpyd, Chpt1, Tnnc1, Nisch, Nvl, Slc25a35, Nup62, Il4i1b, Efnb2, Atf5, Ankrd52, Sypl1, Rel, Slc25a39, Mylk3, Cd47, Pakap, Gcc1, Asgr2, Batf2, Mid1ip1, Pxmp2,
Pole, Alpk3, Aqp5, BC034090, Klf3, Ube2g1, Phf5a, Aco2, Gadd45g, Tmem268, Trak2, Lats2, Pdk4, Epb41l2, Ythdf3, Adcy9, Zfp219, Endog, Kmt5a, Ccdc121, Tiparp, Nudt9, D5Ertd579e, Hcn1, Agt,
Zfp953, Rassf5, Sap18b, Sap18, Sanbr, Naca, Fzd8, Arl2bp, Eapp, Mif, Cdc42ep1, Fbxo4, Pimreg, Fank1, Tpd52, Dedd, Akap7, Fcrla, Obsl1, Inha, Ldlrap1, Pde4b, Igdcc4, Tmem106b, P2ry1,
Rab7b, Pa2g4, Bcan, Dnajc15, Wnt5b, Plekha8, Mettl24, Slc9a2, Gatad2a, Agpat2, Usp53, Tlcd1, Ctsb, Bhlhe40, Krt73, Tnp2, Sptan1, Gspt1, Uqcrfs1, Rnf166, Plcd1, Lctl, Cobll1, Nedd4l, Haus4,
Lrrc38, Ap3s2, Snta1, Pgap4, Crebl2, Wbp4, Rtl6, Elf1, Rph3al, Mthfd1, G3bp1, Bcl2l10, Nectin1, Sbf2, Gemin4, Dbil5, Zfp335, Mbd6, Ccdc62, Gdpd1, Anks6, Ahcyl2, Timm13, Nfe2l1, Dux,
Tnni3, Timm23, Stat5a, Parg, Pus10, Slc25a36, Rhobtb1, A930033H14Rik, Irak3, Spindoc, Zfp36l2, Tlr2, Styx, Popdc2, Micall1, Zfp672, Phf24, Gxylt2, Pabpc1, Lpgat1, Hectd2, Gpx4, Ndufb7, Mef2c, Hspb9,
Ppp1r3e, Rai14, Sfi1, Ralgapa1, Lims1, Actn1, Ubr2, Nufip2, Gapdh, Fhl2, Bet1, Pm20d2, Lpl, Rell1, Tnfaip2, Nbeal2, Alkbh7, Kctd14, Slc25a47, Zfp280b, Pyurf, Extl3, Ppp1r3c, Ccdc63, Cdkn1a,
Inhbb, Amz2, Pskh1, Acp5, Agfg1, Clasp2, Prkag2, Nek8, Gad2, Adgra3, Ccdc3, Mt1, L2hgdh, Dmac2l, Urgcp, Rai1, Fgl2, Llgl2, Ppp1r15a, Plekha4, Camk2d, Ephx2, Rb1cc1, Slc25a12, Zfp516,
Cacna1h, Tox2, Aldoa, Casq2, Stra6, Cbs, Prr16, Sema6d, Fam219b, Znrf1, Thumpd3, Smyd2, Or13d1, Ext1, Eif2s2, Zbtb35, Prop1, Gdpd2, Chn2, Ttc39b, Cenatac, Cherp, Trmu, Rpf1, Cry2,
Slc6a16, Epb41l4a, Atxn1, Zfp939, Ptprf, Smarcd3, Ptgr3, Tshz1, Myzap, Zfp395, Ston2, Pex2, Arfgef2, Zbed4, Cacng2, Setd2, Rgp1, Gba2, Eps8, Arl6ip5, Napa, Mrln, Idh3a, Sned1, Pde8a,
Dnmbp, Chrac1, Lactb2, Eif3d, Cpm, Bnip3, Camk2g, E2f6, Tbc1d10c, Sod2, Ppp1ca, Sec61a2, Epb41l1, Slc19a2, Tprn, Pofut2, Kdm3a, Cluh, Ap5s1, Rnf213, Map1a, Metrnl, Lin7c, Rmdn2, Gstm7,
Wnt4, Plscr4, Hk1, Zfp655, Fbxo6, Erdr1x, Ctsz, Atp10a, Lrp5, Ctsf, Slc27a1, Kank1, St3gal5, Psap, Pank1, N4bp2, Ap1s2, D3Ertd751e, Lpar1, Leprotl1, Timcc, Slc25a3, Bcar3, Arap2, Thnsl1,
Enkur, Klhdc7b, Esrrg, Slc43a2, Slc25a4, Eci1, B4galt1, Sp2, Gucy1b1, Gch1, Cks2, Atg10, Me3, Mad2l2, Draxin, Usp32, Afdn, Sh3bp5, Pcid2, Mpc2, Irx3, Fkbp5, Dcaf6, Cul4a, Zbtb7c,
Vdac3, P2ry14, Keap1, Carhsp1, Pfn4, Ndc80, Frg2f1, Foxj3, Spred2, Pik3r1, Gtf3a, Art4, Arrb2, Mmachc, Isyna1, Ccdc163, Hif1a, Ddit4l, Enpp1, Leng8, Unc45a, Stx16, Rhbdf2, Slc41a2, Mapkapk2,
Acyp2, Abhd4, Zswim6, Fgfbp3, Smpdl3a, Slc9a7, Drc8, Tnfaip1, Ift20, Bcl2l13, 1700020A23Rik, Psen2, Josd1, Jam2, Jak3, Carmil3, Aqp3, Dcun1d4, Cmtm1, Angptl4, Nek1, Mrpl23, Meak7, Prickle1, Mutyh,
Metrn, Gstm2, Ptgr2, Gm5617, Icam2, Cstb, Arhgef28, Tet3, Mecom, Ccnyl1, Zc3h6, Tpt1, Spata1, Smad7, Mapk6, Hacd2, Gng5, Cyb5r1, Caprin1, Actl9, Nr1d2, Akain1, Zfpm1, Plekhf2, 4933411K16Rik,
Ppp3r1, Ntmt1, Cltc, Tbc1d4, Rab3gap1, Nmnat3, Bean1, Pard3, Mapkapk3, Adcy7, Tpr, Pkp4, Odr4, Polb, Gpr176, Faah, Abcc10, Vdac1, Sik3, Pafah1b2, Ncstn, Copa, Acot7, Cdv3, Ppfia3,
Galc, Unkl, Rgs2, Mib1, Mettl4, Marchf8, Itgav, Prmt2ip, Ugp2, Rnmt, Nek7, Mims1, Wfs1, Lifr, Fbxo30, Ankrd40, Zfp592, Sdsl, Ccdc88a, Trappc6a, Bloc1s3, Ankrd10, Pigw, Myo19, Nhs,
Fam162a, Mix23, Ccdc160, Arhgap12, Rdx, Palm3, Etv6, Nim1k, Fcho2, Bbln, Tcte3, Stk11, Nsmf, Mtres1, Dynlt2a2, Ermardl1, Dynlt2a3, Dnaja4, Arhgap1, Xpot, Wwtr1, Slfn14, Cbln3, Smarcd1, Gdpd5,
Fcer1g, Vwa3a, Cox5a, Tmem267, Snx13, Slc17a6, Plbd1, Rab5if, Idh1, Fbxo22, Rbm19, Mettl25, Ccdc59, Aph1a, Htra2, Trim13, Egfr, Notch1, Tnfsf13b, Esr1
